tRNA (guanosine(34)-2'-O-ribose)-methyltransferase activity
Canis lupus familiaris, Gene Ontology annotations

Catalysis of the reaction: guanosine(34) in tRNA + S-adenosyl-L-methionine = 2'-O-methylguanosine(34) in tRNA + H+ + S-adenosyl-L-homocysteine.

Identifier: GO:0106340
Synonyms: tRNA (guanosine(34)-2'-O)-methyltransferase activity
Parent terms: is a tRNA (guanine) methyltransferase activity
Aspect: molecular function
Evidence codes: IBA biological aspect of ancestor

Genes annotated directly (1):
- FTSJ1 (FtsJ RNA 2'-O-methyltransferase 1): enables, IBA
